Organism: Homo sapiens
Source: ChEA3 tissue library, adipose
Content: genes co-expressed with the factor in samples of this tissue

Co-expressed genes (300):
IRX2-DT, DYNLRB1, FAM50B, NDUFC1, EDF1, POLR2J, MAF1, CMC4, TRIR, NME4, POLR2I, NDUFB10, TMEM11, LGALS1, CISD3, CIAO2B, C16orf86, EIF4EBP3, ZNF511, WDR83OS, POLR2L, MRPL24, POLR2E, TUSC2, HINT2,
MSRB2, UNC119, COPRS, BOLA1, NENF, SNAPIN, VPS72, MARCHF2, NELFE, NDUFA11, AKR7A2, HSPB2-C11orf52, PLPP7, PDCD5, NDUFB7, POMC, NEDD8, ATP5ME, NDUFA8, HDDC3, TRMT112, ZFPL1, NDUFA3, GPX4, ARL2,
MRPL43, MIEN1, NDUFB4, METTL26, ZNF358, NAPA, NDUFB8, NDUFS6, MRPL9, MICOS13, HRAS, TMA7, ATRAID, COX7A1, GPX1, NDUFA7, RPS28, TMEM205, PARP3, TAF10, DECR2, SSNA1, NAXE, PSMD8, ATP6V1F,
STUB1, RARRES2, TNIP2, TIMM10, TOMM6, SLC2A4RG, ATP5MG, CYSTM1, BAD, PPP1R1A, COPZ2, NDUFA12, UQCC5, SOD1, BLOC1S1, MRPL11, TRAPPC6A, MGMT, OCEL1, VEGFB, PET100, TRAPPC2L, B4GALT2, ELOB, DHPS,
EIF3K, MRPL20, NDUFA13, TADA3, TBCB, RNASEK, ZBED11, MOB2, COX6A1, UBAC1, TRAPPC3, NFU1, NAA38, MRPL54, TSR3, AVP, ARF5, MRPS24, UCK1, PLEKHF1, DHRSX, NMB, RER1, ZCRB1, LAMTOR1,
AURKAIP1, C19orf53, PSMB6, ACOX2, NDUFA6, ATP5IF1, FAM174C, UQCR11, DPM3, CD99, FUOM, RBP4, MAP1LC3A, CIB2, SEC61B, DDAH2, SURF2, CHCHD2, NT5C, HOXC10, POLE4, NDUFA1, NXNL1, PTPMT1, FAM32A,
SSU72, CHMP2A, SDR39U1, GYPC, ROMO1, RRAS, IFT43, TMEM256, KRTCAP2, PSMG2, PFDN2, SURF1, LSM3, TMEM14C, CDK2AP2, RPS19BP1, CLDND2, MRPS26, FAU, ATP5PF, NAA10, IDH3B, MPND, FLOT1, COMMD6,
HIGD2A, DYNLL1, UBL5, MESP2, ADIRF, COPS9, HOXB2, CCDC12, MRPL34, DPP7, CHADL, ATP5MF, RFNG, DUSP23, SNRPC, OXT, GPKOW, COMMD7, ABHD14B, TBCA, ALKBH7, MRPL38, NUDT1, ARL8A, ATP5MK,
ISCU, LSM2, CCS, C1orf35, MRPL41, RPL35, CUTA, MRPS21, ATF4, ATP5F1E, INKA1, CUEDC2, CSNK2B, FRS3, MRPL18, PIH1D1, DNPH1, MRPL40, NDUFC2, C3orf18, BANF1, CDPF1, HOXA10, RP9, SNRPA,
TXN2, QDPR, CHCHD10, ROM1, CITED4, HIKESHI, PLAC9, MCRIP1, METTL5, ACOT4, MRPL23, GNPTG, COX4I1, BTBD6, CIB1, GTF3A, DCTN3, CCDC107, NFKBIL1, COX8A, ARL6IP4, PPP1R7, EIF3G, GIPC1, SELENOW,
C1orf122, CHCHD4, TMEM42, RPL29, OXLD1, TMEM160, UQCR10, COX6B1, FAM89B, RHOXF1, BABAM1, FDX2, CCDC124, PHPT1, ATP5MC2, SMIM20, MRPS34, NCBP2AS2, MRPL28, PCBD1, DAD1, CACYBP, FLAD1, PFDN6, USE1,
UXT, LSM6, UQCRB, LHPP, AIP, PSMB4, RPS28P7, POP7, FBXO6, SDHAF1, R3HCC1, SMIM29, ZNF541, PDAP1, PMF1, COX5B, MRPL16, POP4, CHCHD1, C2orf76, PMVK, NUDT8, MXRA8, ANKRD35, SVBP

Transcription factor: HOXC9 (homeobox C9)
